# response to water-immersion restraint stress

Organism: Rattus norvegicus
Source: Gene Ontology annotations
Aspect: biological process
Evidence codes: IDA direct assay; IEP expression pattern

Any process that results in a change in state or activity of a cell or an organism (in terms of movement, secretion, enzyme production, gene expression, etc.) as a result of water immersion while being held immobile.

Genes annotated directly (5):
- Foxo4 (forkhead box O4): involved in, IEP PMID:23079979
- Mdm2 (MDM2 proto-oncogene): involved in, IDA PMID:23174211
- Reg1a (regenerating family member 1 alpha): involved in, IEP PMID:8698224
- Ptger4 (prostaglandin E receptor 4): involved in, IEP PMID:10882227
- Foxo3 (forkhead box O3): involved in, IEP PMID:23079979

Identifier: GO:1990785
Synonyms: response to immobilization stress combined with water immersion
Parent terms: is a response to immobilization stress
